Set: PPARA
Species: Mus musculus
Database: Enrichr library JASPAR PWM Mouse 2025
Set type: genes with a predicted binding motif of a transcription factor near the promoter
Resource: https://jaspar.elixir.no/

Genes (2269):
Aadacl4 Aadat Aamp Aars1 Aars2 Aasdh Aatf Abcb11 Abcb1b Abcb9 Abcc1 Abcc12 Abcd4 Abhd14a Abhd2 Abhd8 Abi3 Abra Abtb1 Acaa1a Acad10 Ache Acot1 Acot8 Acot9
Acox2 Acp4 Acr Acrv1 Acsbg1 Acsm1 Actbl2 Actg1 Actl6b Actl7b Actr3b Adam20 Adam21 Adat3 Adcy7 Add2 Adgrg3 Adh7 Adipoq Adm Adra1d Adra2a Adra2c Aff1 Afg1l
Afg2b Agmo Agtr2 Ahctf1 Ahcy Ahcyl1 Ahnak2 Ahr Ahsa1 Aida Aifm2 Aipl1 Ak1 Akain1 Akap17a Akap8l Akap9 Akr1b1 Akr1b10 Akt1s1 Alcam Aldh1a1 Aldh1b1 Aldh3b1 Aldh7a1
Alg12 Alkbh6 Alkbh7 Allc Alpk2 Alpk3 Alyref Ambn Ambp Ambra1 Amhr2 Ampd3 Amtn Anapc15 Ang Angel1 Angptl2 Ankle1 Ankmy1 Ankrd13c Ankrd13d Ankrd16 Ankrd35 Ankrd37 Ankrd40cl
Ano10 Ano8 Antxrl Anxa6 Aoc1 Ap1g1 Ap5b1 Apba2 Apex1 Apmap Apoc1 Apoc3 Apol6 Apol7a Apoo Aqp11 Aqp4 Aqp7 Araf Areg Arfip2 Arhgef38 Arhgef5 Arih2 Arl6
Armc5 Arpp19 Arsa Artn Arx As3mt Asah2 Asap2 Asb12 Asb14 Asb15 Asb6 Ascc3 Asgr1 Asgr2 Asic2 Asmt Aspm Atad2 Atat1 Atp13a3 Atp13a4 Atp1a3 Atp1a4 Atp2a1
Atp2a3 Atp5f1a Atp5f1c Atp5f1e Atp5mc3 Atp5mj Atp5po Atp6v0b Atp6v0d2 Atpaf1 Rad54l Atxn2 Atxn7 Atxn7l1 Aurkc Avil B3galnt2 B3glct Bag3 Batf2 Baz1a Bbln Bbs4 Bcam Bcan
Bcl11b Bcl2a1a Bcl7a Becn2 Bex2 Bglap Bhlha15 Blnk Bloc1s6 Bltp3a Blvra Blvrb Bmpr1b Bmx Bnip2 Bnip3l Bola1 Borcs8 Bpifa1 Bpifa2 Bpifb6 Brcc3 Brdt Brms1l Brox
Bsnd Bst2 Btbd2 Btbd6 Btbd8 Btk Btnl2 Bud13 Bysl C1galt1 C1qc C1qtnf3 C1QTNF9B C1ra C1s1 C4a C5ar1 C5ar2 C8a Ca8 Cacna2d4 Cacnb2 Calcoco2 Calhm3 Camk1
Canx Capn3 Capn5 Caprin1 Capstert Card11 Card9 Catsperd Cavin3 Cbln3 Cbr1 Cbx7 Cby3 Cc2d1b Ccdc117 Ccdc120 Ccdc172 Ccdc182 Ccdc185 Ccdc196 Ccdc22 Ccdc24 Ccdc28b Ccdc47 Ccdc66
Ccdc81 Ccdc83 Ccdc85b Ccdc91 Ccl22 CCL23 Ccl24 Ccl27a Ccl3 Ccm2l Ccnb2 Ccndbp1 Ccr1 Cd101 Cd163 Cd177 Cd200r1 Cd207 Cd209a Cd24a Cd300c Cd300lf Cd320 Cd4 Cd59a
Cd69 Cd79b Cd86 Cd99l2 Cdc34 Cdc37 Cdc45 Cdc5l Cdca7 Cdh17 Cdhr5 Cdip1 Cdk2ap1 Cdkl5 Cdkn3 Cdpf1 Cela3a Cend1 Cenpl Cenpp Cep120 Cep135 Cep295nl Cep44 Cers3
Ces1g CES2 CES3 Cetn1 Cfap141 Cfap144 Cfap221 Cfap276 Cfap52 CFC1B Ch25h Champ1 Chchd3 Chchd6 CHD9NB Chga Chia1 Chmp6 Chordc1 Chpf2 Chrm5 Chrna5 Chrna9 Chrnb2 Chst14
Chst4 Cidea Cimap1a Cimap3 Cimip2c Cimip4 Cirbp Cisd1 CIST1 Ckap2l Clca2 CLCA4 Clcn7 Cldn12 CLDN34 Cldn4 Cldn7 Clec12b Clec16a Clec2d CLEC4C Clec4n Clhc1 Clic3 Clpsl2
Clpx Cltrn Cluh Cma1 Cmtm1 CMTM2 Cmtm8 Cndp2 Cngb3 Cnot10 Cnot8 Cnot9 Cntfr Cntrl Cntrob Coa5 Coil Col2a1 Col9a2 Colq Commd6 Comtd1 Coprs Cops3 Coq10a
Coq10b Coq6 Cotl1 Cox10 Cox5b Cox6a1 Cox6c Cox7a2 Coxfa4 Cpne2 Cpne3 Cpsf3 Cpt1c Crb3 Creb1 Creb5 Crisp2 Crisp3 Crocc2 Crot Crtam Cryba4 Cryga Cs Csnk2a1-ps3
Csrp2 Cst3 Csta1 Cstb CTAG1B Cthrc1 Ctxn2 Ctxnd2 Cul4b Cwc22 Cwf19l1 Cxcl16 Cxcl9 Cxcr2 Cxxc1 Cxxc5 Cyb5b Cyb5r1 Cygb Cyp17a1 Cyp19a1 CYP2A7 CYP2F1 CYP2J2 Cyp39a1
CYP3A5 CYP4F12 CYP4F8 Cysltr1 Cyth4 Daam1 Dab2 Dapk2 Dars2 Dcaf13 Dck Ddc Ddi2 Ddias Ddo DDTL Ddx19a Ddx25 Ddx3x Ddx51 Ddx6 Decr1 Dedd Def6 Defa6
DEFB105B DEFB110 DEFB118 DEFB125 DEFB132 DEFB135 DEFB4B Degs1 Dennd2d Dennd6b Depdc1a Derl3 Dffa Dgkb Dhcr7 Dhdds Dhps DHRS4L2 Dicer1 Dipk1c Diras1 Dkk1 Dlc1 Dlgap1 Dlgap5
Dlx4 Dmbt1 Dmkn Dmpk Dmrt3 Dmrta2 Dmtf1 Dmwd Dnaaf6 Dnah12 DNAH7 Dnaja4 Dnajb13 Dnajb5 Dnajc17 Dnajc28 Dnajc5 Dnajc5g Dnajc8 Dnase2b Dnlz Dnmt3l Dnph1 Doc2a Dop1b
Dot1l Dpep2 Dpep3 Dpf2 Dph1 Dph2 Dph3 Dph7 Dpp3 Dpp7 Dpp9 Dpt Dpy19l1 Drp2 Dqx1 Drc10 Drc2 Dsc3 Dsg1a Dsn1 Dspp Dtd1 Duoxa1 Dus2 Dusp10
Dusp18 Dusp8 Dydc2 DYNLT1 Dytn Dzip1l E4f1 Ear3 Ebf4 Ece1 Eci2 Ecsit Eddm3b Eef1a2 Eef1akmt1 Eefsec Efcab7 Efl1 Efna1 Eftud2 Ehhadh Eif1 Eif1ax Eif2ak2 Eif2b4
Eif3i Eif3l Eif4a3 Eif5a2 Eipr1 Elac2 Elapor1 Elf3 Elof1 Elp4 Elp5 Emb Emc3 Emc9 Emd Eml2 Emp1 Endou Engase Eno1 Eno3 Enpep Enpp1 Enpp7 Enthd1
Entpd3 Entpd4 Entpd8 Eny2 Eogt Epb41l1 Epb41l4a Epha2 Ephb4 Eras Erc2 Ercc5 Erg Erich2 Erich4 Erlin2 Ern2 ERVFRD-1 Esf1 Etfa Etfb Etfbkmt Etnk1 Etv3l Evc2
Exosc4 Exosc6 Exosc9 Ezh1 F8 Fabp3 Fahd1 Fahd2a Fam110d Fam149a Fam151b Fam161a Fam162a Fam167a Fam170b Fam171a1 Fam177a Fam237b FAM25G FAM9B Fan1 Fancd2 Fancg Farp1 Fars2
Fastk Fastkd1 Fbh1 Fbxl13 Fbxo15 Fbxo27 Fbxo39 Fbxo8 Fbxw20 Fcamr Fcgrt Fchsd1 Fcna Fcrla Fdft1 Fdx2 Fem1c Fermt3 Ffar3 Fgf23 Fgf4 Fgf7 Fgf9 Fgg Fhip2b
Fhl2 Fhl5 Fibp Filip1l Fitm2 Fkbp2 Fkbp3 Flywch2 Fmn1 Fmn2 Fmo1 Fmo4 Fmr1nb Fndc5 Foxd1 Foxi2 Foxj1 Foxn4 Foxq1 Foxred1 FPGT-TNNI3K Fpr2 Frat1 FRG2C Frmd7
Frmpd4 Frzb Fsaf1 Ftcd FTL Ftmt Fundc1 Fundc2 Fus Fxyd2 Fzr1 G6pc2 Gab2 Gabpa Gabra6 Gabrr2 Gad1 Gad2 Gadd45gip1 Gal3st4 Galc Gale Galnt1 Galnt2 Galntl6
Galp Gapdhs Gapt Garin5a Gas2l1 Gas2l2 Gask1b Gata6 Gba2 Gbp2 Gbp4 Gbp6 Gcgr Gcsh Gdnf Gdpd4 Gdpgp1 Ggct Gid4 Gjb5 Gjd4 Gkn1 Gkn2 Glb1l Glb1l3
Glra3 Glt6d1 Gltpd2 Glyat Glyctk Cycs Gmfg Gml Gna12 Gnb1 Gnb3 Gng10 GNG5B Gnpat Gnrh1 Gnrhr Golga1 Golph3 Gorasp2 Got2 Gp6 Gpam Gpatch2 Gpatch3 Gpcpd1
Gpnmb Gpr119 Gpr142 Gpr143 Gpr146 Gpr160 Gpr179 Gpr18 Gpr4 Gpr52 Gpr55 Gpr68 Gpr88 Gprc6a Gpsm3 Gpx7 Gramd4 Grb7 Grid2 Grk3 Grm1 Grwd1 Gsdmc Gsta5 Gstm1
Gsto2 Gtf2b Gtf2f1 Gtf3c1 Gtf3c2 Guca1b Gucy2c Gzmb H1f2 H1f8 H2ab2 H2ac4 H2al3 H2bc13 H2bc4 H4C15 Hal Haus1 Havcr2 Hc Hcn1 Hdac3 Hdac8 Hdhd3 Heatr3
Heatr6 Hebp2 Helz2 Hemk2 Herc1 Hes3 Hes7 Hesx1 Hexim1 Heyl Hgsnat Hif1an HLA-DMB HLA-DOB Hmmr Hnrnph1 Hoxb5 Hoxb8 Hoxd12 Hoxd8 Hpdl Hpgd Hrc Hrnr Hs6st1
Hsd17b12 Hsd17b4 Hsd3b1 Hsdl2 Hsp90b1 Hspa12b Hspa4l Hspa8 Hspa9 Hspb8 Hspd1 Hspe1 Hspg2 Htr2a Htra1 Huwe1 Hyal4 Ibsp Icmt Idh3b Idi2 Ido2 Ifi44l Ifit1bl2 Ifit2
Ifit3 Ifna7 Ifnl2 Ifrd2 Ift122 Ift70b Igfbp1 Igfbp2 Igflr1 Igsf23 Ikzf3 Il10 Il11ra1 Il13 Il13ra2 Il17f Il18bp Il19 Il1r2 Il1rn Il2 Il20 Il20rb Il21 Il21r
Il22 Il22ra2 Il23r Il33 Il36b Il6st Immp1l Impa2 Impg1 Incenp Inpp5f INS Ipo13 Iqcc Irf4 Irgm1 Irx4 Iscu Isg15 Isg20l2 Ist1 Itga3 Itga6 Itih3 Itm2b
Izumo2 Jag1 Jagn1 Jhy Jmjd1c Jpt2 Kank2 Kansl3 Kantr Kat2b Katnal2 Katnip Kcna1 Kcna10 Kcnab1 Kcng4 Kcnj14 Kcnk9 Kcnn1 Kcnu1 Kctd14 Kctd19 Kctd20 Kctd21 Kctd4
Kdm4c KHDC1L KIAA0040 KIAA0586 KIAA1614 Kidins220 Kif18a Kif20b Kif27 Kif3b Kif6 Kiss1r Kiz Klhl12 Klhl24 Klhl3 Klhl31 Klhl40 Klhl6 Klhl8 Klk1 Klk10 Klrb1 Klrc1 Klrk1
Kmo Kmt5a Kmt5b Kncn Kprp KRABD1 Krcc1 Krt10 Krt25 Krt27 Krt33a KRT6C Krt7 KRTAP10-11 KRTAP13-3 Krtap3-3 Krtap4-1 KRTAP4-12 KRTAP4-3 KRTAP4-5 KRTAP5-11 Krtap5-2 Ky Lactbl1 Lama1
Lamp1 Lamtor5 Lce1m Lck Lcn10 Lcn6 Lct Ldb2 Ldhb Ldhd Leng8 Leprot Letm1 Lgals4 Lgalsl Lgsn Lhfpl3 LILRB5 Lin37 Lin7b Lin7c Lipc Liph Lipi Llgl1
Lman1 Lmbr1 Lmbrd1 Lmnb1 Lmo3 Lmtk2 Lnx1 LOC107987479 LOC112694756 Loxhd1 LPA Lpin2 Lpp Lrfn3 Lrfn4 Lrig3 Lrp12 Lrp1b Lrp6 Lrr1 Lrrc14b Lrrc19 Lrrc2 Lrrc25 Lrrc32
Lrrc36 Lrrc38 Lrrc41 Lrrc47 Lrrc59 Lrrc61 Lrrc63 Lrrc66 Lrrc69 Lrrc74a Lrrcc1 Lrtm1 Ltbp3 Ltf Ltv1 Ly6l LY6S Lynx1 Lyrm4 Lyset Lyve1 Lzts2 Mad2l1bp Madcam1 Magea10
Mageb18 Mageb6-ps Magix Mall Man1b1 Map2k5 Map3k15 Map3k2 Map3k6 Mapk6 Mapk9 Mapkapk3 Mapre3 Marchf4 Marchf8 Marco Marcol Marveld1 MBD3L5 Mbd4 Mbnl2 Mboat7 Mc2r Mcfd2 Mcl1
Mcm3ap Mcoln3 Mcrip1 Mcrip2 Mctp1 Mdfic Mdn1 Med12l Med19 Med20 Med28 Med31 Medag Mef2b Megf6 Meltf Men1 Metap1 Metap2 Metrn Mettl15 Mettl24 Mettl26 Mettl3 Mfap1a
Mfap2 Mfge8 Mgat5 Mgst1 Mgst2 Mib2 Midn Mios Miox MIURF Mix23 Mkln1 Mlf1 Mlh3 Mlip Mlst8 Mlxipl Mmab Mmel1 Mmp12 Mmp13 Mmp28 Moap1 Mob1a Mogat2
Mon1a MORC2 Mplkip Mpp2 Mpp3 Mprip Mpz Mrgprx1 Mrpl24 Mrpl30 Mrpl36 Mrpl37 Mrpl42 Mrpl46 Mrps11 Mrps15 Mrps18a Mrps2 Mrps25 Mrps35 Mrps5 Ms4a13 Ms4a3 MS4A6A Ms4a7
Msantd1 Msantd2 Msantd5 Msgn1 Msln Msn Mtarc1 Mtcl1 Mterf1a Mthfd1 Mthfd2 Mtnap1 Mtss1 Muc15 Muc19 MUC3B Musk Mvp Mx1 Mycbp2 Mydgf Myh6 Myo1e Myod1 Myoz3
Myrf Myzap N4bp3 Naa10 Naalad2 Nagk Naglu Nanos1 Nanos2 Nanos3 Naprt Nat8 Nav1 Ncapg Nccrp1 Nckap5l Ncoa4 Ncor2 Ncr1 Ndel1 Ndrg3 Ndrg4 Ndufa10 Ndufa5 Ndufa7
Ndufaf1 Ndufaf5 Ndufb10 Ndufb5 Ndufc1 Ndufc2 Ndufs6 Ndufs8 Necab3 Nek10 Nelfe Neurl3 Nfam1 Nfe2l1 Nfilz Ngly1 Nhlrc1 Niban3 Nicol1 Nifk Nipal4 Nipsnap3a Nkiras1 Nkx2-5 Nkx3-1
Nlgn1 Nlrp2 Nlrp3 Nlrp4e Nlrp6 Nlrp9b Nmrk2 Nmur2 Nnmt Noc4l Nodal Nog Nol12 Nol3 Nol6 Nol7 Nol8 Nom1 Nox4 Npas1 Npas2 Npffr2 Nppc Npr2 Nprl3
Nptx2 Nqo2 Nr0b1 Nr0b2 Nr1d2 Nr1h4 Nr1i3 Nr4a1 Tec Nudcd1 Nudcd2 Nudt12 Nudt13 Nudt15 Nudt16 Nup160 Nup43 Nutf2 NUTM2F Oas1b Oasl2 Obp2b Oca2 Ocel1 Odaph
Odf1 Odr4 Ogdhl Ogfrl1 Oit3 Olfm4 Opcml OPN1MW3 Or10a2 Or10a3 Or10ad1 OR10AG1 Or10c1 Or10g3 Or10g9 OR10H2 OR10K1 Or10q1 Or10w1 Or10x1 Or11h7 OR11L1 OR13H1 OR14A2 OR14C36
OR1A2 Or1b1 Or1j4 Or1n1 Or2a14 Or2ag2 OR2AJ1 OR2AK2 OR2AP1 Or2c1 Or2d2 Or2h1 OR2J2 OR2T5 Or2w3 Or2y1 Or3a1 Or4a15 OR4A16 Or4b1 Or4c11 Or4c15 Or4c3 OR4C45 OR4C46
OR4C6 Or4d11 Or4d2 Or4e1 Or4f15 Or4f17 Or4k15 OR4X2 Or51b6 Or51q1 Or52b4 Or52p1 Or52r1 Or56a3 Or56a4 Or56b1 Or56b2 Or5a1 OR5AC2 Or5al1 Or5an1 Or5b3 OR5BS1 Or5d14 Or5d18
Or5d3 OR5F1 OR5H15 OR5J2 Or5k3 OR5K4 OR5M1 Or5m11 Or5m3 Or5m9 OR5P2 OR5P3 OR5T2 Or5v1 Or6a2 Or6c1 Or6c76 Or6f1 OR7A17 OR7C2 OR7D4 OR7E24 OR7G1 OR7G2 OR7G3
Or8b12 Or8d2 OR8G5 OR8H3 Or8k1 Or8k3 Or9i1 Or9k2 Osgep Otof Otop1 Otop3 Otud3 Otud6a Otud6b Oxct1 Oxnad1 Oxsm Oxt P2rx7 Pacrg Padi4 Pafah1b2 Pam16 Panx2
Papola Papolg Pard3 Park7 Parp16 Parva Pax9 Pcbd1 Pcca Pcdha2 Pcdha8 Pcdha9 Pcdhb16 Pcdhb4 Pcdhb5 Pcdhga5 Pcdhga6 Pcgf5 Pck1 Pck2 Pcmtd1 Pcna Pcnx4 Pcsk7 Pctp
Pdcd1 Pdcd1lg2 Pde11a Pde4a Pde4c Pde4d Pde6c Pde7a Pdgfra Pdha2 Pdia2 Pdpr Pdzk1ip1 Percc1 Pes1 Pex11g Pex39 Pfkfb1 Pfkfb2 Pfkfb4 Pgap6 Pigf Pgghg Pgp Pgrmc1
Phactr1 Phactr3 Phb1 Phc3 Phf11 Phf14 Phf24 Phka1 Phka2 Phyhip Pias1 Pias2 Pidd1 Pigr Pigu Pigyl Pih1d1 Pikfyve Pim2 Pimreg Pinx1 Pir Pitpnb Pkd2l1 Pkhd1l1
Pknox1 Pla1a Pla2g2e Pla2g4c Pla2g4d Pla2g4e Pla2g4f Plaat3 Plagl2 Plat Plb1 Plcb3 Plce1 Plcxd3 Pld6 Plekhb1 Plekhg1 Plin4 Plk2 Plk4 Pln Plp2 Plppr3 Plppr5 Plscr3
Plxnd1 Pm20d1 Pmel Pmpcb Pnkd Pnliprp1 Pnliprp2 Pnpla8 Poc1a Pofut1 Pofut3 Pofut4 Poglut1 Pola2 Polg2 Polr1b Polr2g Polrmt Pom121l12 Pomgnt1 Pomk Pon3 Pop7 Pot1a Potefam1
Pou5f2 Ppara Pparg Ppib Ppm1h Ppp1cb Ppp1r12a Ppp1r14b Ppp1r27 PPP1R2B Ppp1r3a Ppp1r9b Ppp2ca Ppp2r1b Ppp2r5d Ppp4r3c1 Ppp4r4 PRAMEF7 Prdm1 Prdm12 Prdm13 Prdm14 Prdx3 Prdx5 Prelid2
Prickle1 Prkar1a Prkcsh Prkd2 Prkn Prkra Prl Prlh Prlr Prmt1 Prmt7 Prnp Proc Prpf8 Prpsap1 PRR23B Prr27 Prr33 Prrc1 Prrc2b Prrx2 Prss2 Prss23 Prss27 Prss55
Prss56 Prxl2b Prxl2c Psd2 Psd3 Psma7 Psmb11 Psmd13 Pspn Pstpip1 Ptar1 Pter Ptf1a Ptger4 Pgf Ptgir Pth1r Ptov1 Ptprc Ptprq Ptprz1 Pttg1ip2 Pura Pus3 Pwp1
Pwwp3b PWWP4 Pxdn Pxmp2 Pxmp4 Pxylp1 Pycr2 Pzp2 Qrfpr R3hdm4 Rab13 Rab34 Rab3b Rab42 Rabep1 Rabggta Rad51d Raet1e Rag2 Ramac Ramp2 Ranbp2 Rapgef2 Rasa3 Rasef
Rassf10 Rassf3 Rassf6 Rassf9 Rbbp7 Rbfox3 Rbm42 RBMY1D Rcan1 Rcan2 Rcc2 Rcvrn Rd3l Rdh12 Rdh14 Rdh16 Reep1 Reep3 REG1A REG1B Reg4 Rep15 Retnlb Rfc2 Rfc4
Rfwd3 Rfxank Rgl2 Rgn RGPD1 Rgs5 Rhbdl1 Rhbg Rhoa Rhog Riiad1 Rilpl2 Rimbp2 Riox1 Ripply2 Rnase1 Rnase10 Rnf167 Rnf19a Rnf224 Rnf26 Rnf7 Rnf8 Rnft2 Rngtt
Rp1l1 Rpl10a Rpl15 Rpl27 Rpl5 Rpn1 Rprd1b Rps16 Rps17 Rps28 Rps7 Rptn Rrh Rrm1 Rrn3 Rrp1b Rsph10b RSPH3 Rtel1 Rtl8c Rtl9 Rtp1 Runx3 Rwdd3 Rxrb
Ryr1 S100a9 S1pr4 Sack1a Sack1b Samd3 Samsn1 Sap30bp Sardh Sart3 Sash3 Saxo1 Saxo2 Saxo5 Saysd1 Sbk2 Sbsn Scamp5 Scd1 SCGB1C2 Scgb3a1 Scnn1g Sco2 Sdhaf1 Sdr39u1
Sec14l3 Sec14l5 Sec24b Sec24c Sec31b Selenos Sema3b Sema4b Sema5a Senp2 Septin9 SERPINA1 Serpina1f SERPINA3 Serpina7 SERPINB1 SERPINB3 Serpinb6a Serpinb9 Serpine2 Setx Sez6 Sfxn4 Sfxn5 Sgip1
Sgk3 Sgpp2 Sh2d1b1 Sh3bgrl Sh3gl3 Shbg Shd Shroom1 Siae Sidt1 Siglece Sik3 Sipa1 Sirpb1a Skic2 Slain2 Slamf9 Slc10a5 Slc11a1 Slc12a1 Slc12a5 Slc12a6 Slc15a1 Slc16a4 Slc17a3
Slc1a7 Slc22a13 Slc22a2 Slc22a8 SLC22A9 Slc23a1 Slc25a13 Slc25a19 Slc25a21 Slc25a27 Slc25a3 Slc25a34 Slc25a39 Slc25a41 Slc25a45 Slc27a5 Slc28a2 Slc2a12 Slc2a2 Slc2a7 Slc30a3 Slc30a4 Slc30a8 Slc31a1 Slc34a1
Slc34a3 Slc35b2 Slc37a4 Slc38a1 Slc38a3 Slc39a7 Slc45a4 Slc47a1 Slc4a1 Slc4a9 Slc51a Slc5a12 SLC5A4 SLC60A2 Slc61a1 Slc67a2 Slc6a11 Slc6a12 Slc6a2 Slc6a20b Slc6a6 Slc7a6os Slc9a1 Slc9a2 SLCO1A2
SLCO1B1 Slco4a1 Slco4c1 SLFN12L Slpi Smarca5 Smarcad1 Smco2 Smg6 Smim12 Smim22 Smim29 Smim35 SMIM47 Smim9 Smug1 Smyd5 Snapc5 Snn Snrnp27 Snrpa1 Snx17 Snx24 Snx4 Soat2
Socs4 Sod3 Spaca3 Spag1 Spag4 Spag6 Spag8 Spam1 Spart Spata17 Spata20 Spata2l SPATA31F1 Spcs3 Spef2 Spem3 Spg21 Spice1 SPIN2B SPINK9 Spint4 Spmip1 Spmip4 Spns1 Spock1
Spock2 Spon2 Spop Spring1 Spsb2 Sptbn4 Sptlc3 Srd5a2 Srgn Srp54a Srrm3 Srrt Ss18l2 Ssbp2 Ssc4d Ssh3 Sstr2 Sstr5 SSX4B St6galnac6 St8sia1 St8sia3 Stard3 Stard4 Stat5a
Stc1 Sting1 Stip1 Stk16 Stk24 Stk26 Stk38 Stk4 Stmn3 Stmnd1 Stpg4 Stra8 Sts Stx18 Stx6 Stx7 Stx8 Styx Suds3 Sult1e1 Sult2a1 Sult4a1 Sult6b1 Sun1 Sun3
SUPT20HL2 Supv3l1 Susd6 Svs3a Syce3 Sycp3 Syde1 Syndig1l Syne1 Syne3 Syngr1 Synj2bp Syp Sypl2 Sys1 Syt12 Sytl3 Sytl4 Taar2 Taar9 Tacr1 Tafa1 Tagap Tal2 Taok3
Tapbp Tarbp2 TAS2R10 TAS2R13 TAS2R14 Tas2r142-ps5 Tas2r146-ps1 TAS2R16 Tasl Tbc1d13 Tbc1d17 Tbc1d21 Tbxa2r Tcea2 Tceal6 Tceal7 Tcf20 Tcf7l2 Tchhl1 TCL1B Tdo2 Tdrd12 Tead2 Tecr Tectb
Ten1 Tesc Tet3 Tex264 Tex47 Tex48 Tfcp2 Tfdp2 Tff1 Tfpi2 Tgds Tgfb1i1 Tgm1 Th Thap1 Thap4 Thoc7 Thtpa Tigar Timm10 Timm10b Timm50 Timm9 Tincr Tlcd4
Tlcd5 Tle1 Tle2 Tle6 Tlr1 Tlr6 Tm4sf20 Tm6sf2 Tmbim1 Tmem109 Tmem120b Tmem126b Tmem131 Tmem141 Tmem144 Tmem147 Tmem160 Tmem161b Tmem164 Tmem17 Tmem174 Tmem178 Tmem179 Tmem184b Tmem185b
Tmem217 Tmem220 Tmem223 Tmem225 Tmem234 Tmem259 Tmem270 Tmem39a Tmem63c Tmem64 Tmem71 Tmem72 Tmem74b Tmem9 Tmem91 Tmem92 Tmt1a Tnfaip3 Tnfaip8l2 TNFRSF10D Tnfrsf12a Tnfrsf13c Tnfrsf14 Tnfrsf1a Tnfsf10
Tnip1 Tnni3 Togaram2 Tom1l2 Tomm6 Tomm7 Tonsl Topaz1 Tor1aip2 Tox4 TP63 Tpcn1 Tpcn2 Tpgs1 Tpm3 Tpr Tpsb2 Tpsg1 Tpst1 Tpx2 Trabd Traf4 Trap1 Trappc10 Trappc12
Trappc3l Trappc6b Trappc8 Trh Trim15 Trim16 Trim21 Trim23 Trim28 Trim31 Trim33 Trim40 Trim43b Trim47 Trim5 TRIM6-TRIM34 Trim72 Triml2 Trip6 Trmt112 Trmt44 Trmt61a Trmt9b Trmu Tro
Trpm4 Trpm6 Tsbp1 Tsen2 Tspan32 Tspan5 Tspo2 Ttc1 Ttc36 Ttf2 Tti1 Ttpal Ttr Ttyh1 Tuba4a Tubgcp4 Tuft1 Tunar Tusc2 Twf2 Txn2 Txndc11 Txnl1 Txnrd1 Tyr
Uba2 Ube2a Ube2i Ube2q1 Ube2w Ube2z Ube4a Ubl5 Ubqln3 Ubr2 Uchl3 Ucn Ucp1 Ucp3 Uevld Ufd1 Uggt1 UGT1A3 Ugt1a6a Ugt1a7c Ugt2a1 Ugt2a3 Ugt8a Unc13d Unc50
Unc93a Upf3a Upk3b Uqcc5 Uqcc6 Uqcrh Uri1 Usp24 Usp25 Usp35 Usp38 Usp45 Uts2b Uxt Vdac2 Vdac3 Vil1 Vipas39 Vmac Vmp1 VN1R4 VN1R5 Vpreb1a Vps13c Vps25
Vps35l Vps39 Vps51 Vps72 Vsig10l Vsig4 Vta1 Vtcn1 Vwa3b Vwce Vwf WASHC2C Wbp1 Wdr20 Wdr24 Wdr25 Wdr54 Wdr7 Wdr76 Wfdc11 Wfikkn1 Wnt10a Wnt2 Wrap73 Wwp1
Xaf1 Xcl1 Xiap Xkr6 Xkrx Xpnpep1 Xpnpep2 Xrcc6 Ykt6 Yod1 Ythdf3 Zbbx Zbp1 Zc3h10 Zc3hav1 Zdhhc20 Zfand1 Zfat Zfp106 Zfp12 Zfp143 Zfp148 Zfp260 Zfp30 Zfp316
Zfp354a Zfp385a Zfp385b Zfp462 Zfp473 Zfp579 Zfp583 Zfp661 Zfp768 Zfp775 Zfp784 Zfp786 Zfp92 Zfpm1 Zfr2 Zic3 Zmiz2 Zmym1 Zmynd15 Zmynd8 ZNF160 ZNF169 ZNF233 ZNF34 ZNF420
ZNF429 ZNF444 ZNF713 ZNF721 ZNF724 ZNF780A ZNF845 ZNF892 Znhit6 Znrf1 Znrf2 Znrf4 Zpbp2 Zscan20 Zscan29 Zswim3 Zswim4 Zswim8 Zup1
